# voltage-gated potassium channel activity involved in SA node cell action potential depolarization

Organism: Mus musculus
Source: Gene Ontology annotations
Aspect: molecular function
Evidence codes: IEA electronic annotation; ISO sequence orthology

Enables the transmembrane transfer of a potassium ion by a voltage-gated channel through the plasma membrane of an SA node cardiac muscle cell contributing to the depolarization phase of an action potential. A voltage-gated channel is a channel whose open state is dependent on the voltage across the membrane in which it is embedded.

Genes annotated directly (1):
- Hcn4 (hyperpolarization-activated, cyclic nucleotide-gated K+ 4): enables, IEA; ISO

Identifier: GO:0086041
Synonyms: voltage-gated potassium channel activity involved in SAN cell action potential depolarization; voltage-gated potassium channel activity involved in sinoatrial node cell action potential depolarization
Parent terms: is a voltage-gated potassium channel activity
